Organism: Schizosaccharomyces pombe
Source: Gene Ontology annotations
Aspect: cellular component
Evidence codes: IBA biological aspect of ancestor; IEA electronic annotation; ISO sequence orthology

Genes annotated directly (5):
- bud32 (serine/threonine protein kinase): part of, IBA; IEA
- gon7: part of, ISO
- kae1: part of, IEA; IBA
- cgi121: part of, IBA
- pcc1 (transcriptional regulator Pcc1): part of, IBA

GO term: EKC/KEOPS complex
A protein complex involved in t6A tRNA modification. For example, in Saccharomyces cerevisiae the complex contains Bud32p, Kae1p, Gon7p, Cgi121p, and Pcc1p.
Identifier: GO:0000408
Synonyms: endopeptidase-like kinase chromatin-associated protein complex; KEOPS/EKC complex; kinase, putative endopeptidase and other proteins of small size protein complex
Parent terms: is a transferase complex
